Organism: Mus musculus (genes given as human orthologs)
Source: Harmonizome dataset Allen Brain Atlas Adult Mouse Brain Tissue Gene Expression Profiles
Set type: tissue
Association: gene-tissue associations by differential expression of gene across tissues
Measurement: gene expression by in situ hybridization

High expression (228):
PARD6A, AWAT2, LIX1, DNAH8, TMEM132C, KCNS3, NTSR1, PAX5, TMPRSS3, KCND3, CHRNB3, GUCY2C, ABO, MAGEH1, KLHL1, SLC6A3, PABPC4L, C19orf38, AGK, CFTR, MRGPRF, CST3, ALDH1A1, LETM2, SLC10A1,
ISL2, EN1, VASH2, NTN1, FOXA1, DTNB, BEND5, ANXA1, VWCE, PRMT7, APBA1, ANKRD34B, SLCO1B3, GP6, UGT2A3, F2R, TP53I13, EFCAB5, DDC, SPEM1, LRRC3B, COPG1, ZNF707, CCDC70, DPPA5,
SLC27A3, IGSF10, PRAF2, SPATS2L, ADCY7, CMBL, CYP2F1, LDOC1, LYZL4, ASF1A, PPP3R2, RNASEH2B, SLC10A4, ZNF420, TMOD2, LPO, LBH, VMO1, BLOC1S6, PLA1A, SLAIN2, NOTCH3, GIMAP6, IQCJ, UBE3D,
MOAP1, ICAM4, OR52I2, PIGN, HSF5, COX7A2L, MFNG, ICAM2, BRI3BP, IPO11, LRRC69, AP2M1, RBM6, TMEM267, FAM184A, PARM1, BRF2, RHBDL2, ZMYM1, PTPRU, OVCA2, SERPINE2, DRD2, TOR1AIP2, TMC5,
ACYP1, SLC18A2, TIGAR, NUP42, VILL, FGL2, FCHSD1, MGP, CAMSAP1, AK1, BUD23, GBP6, TSLIG3C, NOP14, CNBD2, ATIC, WASF3, IGF2, DECR1, ABCA1, ANGPTL3, CHRNA4, RAB3A, GTF2A1L, CST8,
CHRNA5, NTMT1, RFT1, ZDHHC2, METTL13, GCH1, RCCD1, CNTNAP4, OR4K1, BNIP2, SFTPD, OR51B6, SNX4, RGR, PLCXD2, PBX3, GATAD2A, OARD1, PAF1, C5AR2, CENATAC, CCDC182, VWDE, LAS1L, GNRHR,
COLGALT2, MAGI3, AZI2, ALDH5A1, MBOAT1, PDCD1, NIPAL1, CFAP251, SPAG1, SBF1, UTP11, CTNNA1, MINDY2, MUC20, MNAT1, HMGCS2, CLDN19, GPR82, AP1G2, MUSTN1, ALDH1A2, C14orf39, NECAP1, GABRP, ZFYVE19,
SCGB3A1, FBLN5, RET, NDNF, VSX1, GFRA1, TRNT1, SEMA6D, MRPL44, PRDX2, XIAP, SYDE1, NAT8B, DHRS1, UNC13C, BBX, FBLN1, RASIP1, ITGA2, VAMP2, GPR158, RBM17, CABYR, DENND1B, YWHAQ,
HINT3, RARS1, RBMS3, RAB3GAP1, IAPP, TLR7, NKAIN3, ORC3, UGDH, C2CD3, AHNAK, SOX21, SIMC1, ECH1, NUDCD2, AGPAT4, SPATA19, MEA1, RNASE13, SNTG2, OSBPL11, DLK1, POU3F2, BPGM, LRRC8E,
KIF3A, POLDIP3, IFFO2

Low expression (357):
HEBP2, HSCB, CIB1, PHETA2, DEFB116, FARP1, FOXA3, HIVEP3, SLURP1, GGPS1, C10orf90, LRP2, MCM4, SPAG6, MRPL57, DTWD1, GPRC5A, EOMES, CBFB, SHC4, GALNT4, SLC51B, CD72, CEP112, TCTN2,
PCDHA13, RNF41, TM2D2, CBL, RBFOX1, ZNF274, ZIC3, LOC730159, SUMO3, RTP2, SPMIP10, SIT1, COX18, CCDC57, CDK6, INS, HOXD13, OMD, RNF19B, PPIL1, G2E3, EEF2KMT, CLOCK, FSIP1, AMBP,
TMEM114, ACVR2A, NEXN, ATF1, TMEM273, CATSPER1, ST6GALNAC4, GPSM3, CA1, LIMK1, PSMD8, GOLGA4, RNF111, CSNK1G3, C4orf17, MSL1, GSTM2, ITPR3, DHX29, STRC, GDPD5, ZNF729, FOXN4, SYCP3, C7orf25,
C20orf173, TMEM52, OTOF, RAPGEF6, TNFSF8, ERBIN, LY96, MYO9B, EXOC5, SRMS, GOLGA7B, VPS13C, STPG3, TEX28, PPP1R15B, ZNF516, GHRH, FRAS1, MID1, SPATA25, SAPCD2, STX11, LSMEM1, OIT3, MALL,
TRIM8, MMP21, LOC101929327, PPARGC1B, GRM6, SPATA22, ZDHHC23, CLEC4A, CKLF, DNAL1, ISLR2, MSRB3, ZFP90, ATR, KCNB2, COL27A1, SERPINA7, TMEM215, FIBCD1, MSL2, ZNF408, SALL3, C1orf115, CYB5R4, PUS3,
GCFC2, FOXK1, CCDC80, TAB2, WDR64, AFF1, THRB, STXBP5L, CORIN, AQP1, ACAP3, EYA4, CNOT8, RBM15, AOC3, QTRT1, TFPI2, THEMIS, MAP2K2, UNC93A, RELN, DUSP4, BACH2, ELL2, PRKCQ,
EGLN1, ZNF652, DUSP9, TRAPPC3L, TOMM34, MCM6, REV3L, CEP20, ADRA2B, PLA2G2F, CLK2, CLDN23, SRSF7, CABCOCO1, PRKD1, TMEM41A, KIF21B, TMED6, CR2, NPVF, SEL1L3, SRD5A2, FILIP1, THADA, MIER3,
CRIM1, DYNC2I1, PRDM10, GREB1L, ID2, GABPA, ADAMTS3, LIMD1, TAF9B, DIPK1C, TRIM11, ODAM, EXOC3L4, MPHOSPH10, CIAO2A, SLC12A6, ASPM, POPDC1, ZNF800, SLCO5A1, RIN3, RUNX3, VEGFD, RALGAPB, PDE6H,
IFNE, SPINK8, FCGR1A, ABTB2, ACAP2, CLEC4G, IL21R, LRRC43, GALNT16, CSPP1, C11orf68, TRIM6, KRT82, SETBP1, MSH5, HOXB3, CA11, ADGRG6, SNAPC2, GNAI3, ERICH3, SMYD1, GTF3A, FXYD3, DPY19L1,
ASTE1, IL20RA, NOL10, MAP3K5, RECQL4, RAB3IP, EHMT1, CTSG, HSD11B1, CLEC5A, EBF1, AWAT1, LMNB1, BTNL2, NRTN, TAS2R31, PLK5, SLC75A1, MYOD1, LAPTM4B, AR, FSTL4, RNASEH1, ANKRD35, SLC30A7,
TBC1D30, SIPA1L3, DUSP18, CABLES1, DLG5, KLHL32, PDIA2, DPP8, IGSF5, GABRD, C12orf71, NDUFA1, SNX29, SS18, CORO2B, TESK1, STK17B, GALC, NUP107, ZDHHC21, ZFP2, PLAC8L1, MYBPC1, P3H2, ZNF771,
MED10, RHOT1, RFC5, GPAT3, PCDHGB2, NFAM1, FRRS1L, TUBGCP6, KCNK7, SUN3, STYXL2, WSCD2, CYB5R2, EMC10, SLF1, LOXL2, MSGN1, BCORL1, TBK1, LSM6, DRC1, MOV10L1, PAG1, MTMR3, MIA2,
TRIO, TUBGCP2, MYBPH, S100A13, MGAT4B, CAMKK2, CCDC38, GABRR1, ISG20L2, BSND, PDP1, HYAL2, TENM4, MARS2, SIRPB1, E2F5, TMEM204, TCAIM, HSD17B14, FAM13C, CYP2C18, DNALI1, MSH6, SH3GL1, CACNA2D4,
ANXA11, ZC3H11A, AMT, TRIP6, IGSF23, COL23A1, CNKSR2, FZD10, COL5A3, PLIN1, CDC26, SLC35D2, UBTF, NRCAM, R3HDM4, KCTD17, GLT6D1, MAGEB5, MRPL11, KRT84, SLC5A9, TOMM40, SLC25A14, ACKR1, VSIG10,
DHX32, MYH13, ARHGEF28, MXD1, REST, TGFB2, IQCF5

Set: p1 part of the substantia nigra compacta
